negative regulation of pre-miRNA processing (GO:2000632)
Mus musculus, miEAA, GO Annotations indirect mature

microRNAs (22):
- mmu-miR-717
- mmu-miR-466m-3p
- mmu-miR-125b-5p
- mmu-miR-3074-5p
- mmu-miR-615-5p
- mmu-miR-218-5p
- mmu-miR-362-3p
- mmu-miR-743b-3p
- mmu-miR-466o-3p
- mmu-let-7c-5p
- mmu-miR-340-5p
- mmu-miR-370-3p
- mmu-let-7a-5p
- mmu-miR-743a-3p
- mmu-miR-466l-3p
- mmu-miR-466i-3p
- mmu-miR-1198-5p
- mmu-miR-383-5p
- mmu-miR-9-5p
- mmu-miR-466f-3p
- mmu-miR-1b-5p
- mmu-miR-329-3p
